# SNX17

Organism: Homo sapiens
Source: Enrichr library BioPlex 2017
Set type: proteins that physically interact with the named protein or belong to its complex
Resource: http://bioplex.hms.harvard.edu/

Genes (16):
NCR3LG1, MANSC1, RHEX, DAB2IP, FRMD6, TSPAN3, NPDC1, VIPR2, SLC1A1, MRAP2, TPCN2, HAVCR2, MTM1, GPRC5C, GMPR2, IL20RA
